molybdopterin cofactor binding
Gallus gallus, Gene Ontology annotations

Binding to a molybdopterin cofactor (Moco), essential for the catalytic activity of some enzymes, e.g. sulfite oxidase, xanthine dehydrogenase, and aldehyde oxidase. The cofactor consists of a mononuclear molybdenum (Mo-molybdopterin) or tungsten ion (W-molybdopterin) coordinated by one or two molybdopterin ligands.

Identifier: GO:0043546
Synonyms: Moco binding
Parent terms: is a binding
Aspect: molecular function
Evidence codes: IBA biological aspect of ancestor; IEA electronic annotation; ISS sequence or structural similarity

Genes annotated directly (5):
- GPHN (gephyrin): enables, IEA
- MTARC1 (mitochondrial amidoxime reducing component 1): enables, IBA; IEA
- SUOX (sulfite oxidase): enables, IEA; IBA
- XDH (xanthine dehydrogenase): enables, IEA; ISS
- AOX1 (aldehyde oxidase 1): enables, IEA
